Organism: Mus musculus
Source: Rat Genome Database disease ontology annotations
Evidence codes: IEP expression pattern; IMP mutant phenotype; ISO sequence orthology

Genes annotated directly (5):
- Elane (elastase, neutrophil expressed): treatment, ISO PMID:18486906
- Fgf21 (fibroblast growth factor 21): IEP PMID:19664632; IMP PMID:19664632 | treatment, ISO PMID:19664632
- Ikbkg (inhibitor of kappaB kinase gamma): treatment, ISO PMID:19195057
- Reg3b (regenerating islet-derived 3 beta): ISO PMID:7809015
- Tbxa2r (thromboxane A2 receptor): treatment, ISO PMID:11341608

Further genes annotated to more specific terms (40):
Atp2a2, Bcl2l1, Becn1, Cbs, Cdkn1a, Ednra, Fas, Fasl, Gli1, Gss, Hmgb1, Hspa5, Icam1, Il10, Il1b, Il4, Jak1, Kmo, Kras, Lamp2, Map1lc3a, Mdm2, Mir155, Nqo1, Parp1,
Proc, Procr, Ptafr, Ptch1, Reg1, Serpinc1, Serpinf1, Serping1, Smo, Spink1, Tgfb1, Tnf, Tnfrsf1a, Tnfrsf1b, Vwf

Disease: Experimental Pancreatitis
Inflammation of the pancreas induced experimentally in laboratory animals.
Identifier: DOID:9006263
Parent terms: is a pancreatitis; is a Animal Disease Models
Child terms with annotated genes: Chronic Experimental Pancreatitis (8); Acute Experimental Pancreatitis (34)
